Organism: Danio rerio
Source: Alliance of Genome Resources disease annotations
Evidence codes: IEA electronic annotation

Associated genes (24):
- tp63 (tumor protein p63): implicated via orthology, IEA based on TP63 (Hsa)
- wnt10a (wingless-type MMTV integration site family, member 10a): implicated via orthology, IEA based on WNT10A (Hsa)
- rhoab (ras homolog gene family, member Ab): implicated via orthology, IEA based on RHOA (Hsa)
- pkp1b (plakophilin 1b): implicated via orthology, IEA based on PKP1 (Hsa)
- grhl2b (grainyhead like transcription factor 2b): implicated via orthology, IEA based on GRHL2 (Hsa)
- gjb8 (gap junction protein beta 8): implicated via orthology, IEA based on GJB6 (Hsa)
- krt92 (keratin 92): implicated via orthology, IEA based on KRT16 (Hsa), KRT17 (Hsa)
- nectin1a (nectin cell adhesion molecule 1a): implicated via orthology, IEA based on NECTIN1 (Hsa)
- uba2 (ubiquitin-like modifier activating enzyme 2): implicated via orthology, IEA based on UBA2 (Hsa)
- krt17 (keratin 17): implicated via orthology, IEA based on KRT16 (Hsa), KRT17 (Hsa)
- gtpbp1 (GTP binding protein 1): implicated via orthology, IEA based on GTPBP1 (Hsa)
- grhl2a (grainyhead like transcription factor 2a): implicated via orthology, IEA based on GRHL2 (Hsa)
- rhocb (ras homolog family member Cb): implicated via orthology, IEA based on RHOA (Hsa)
- nectin1b (nectin cell adhesion molecule 1b): implicated via orthology, IEA based on NECTIN1 (Hsa)
- fosl2 (FOS like 2, AP-1 transcription factor subunit): implicated via orthology, IEA based on FOSL2 (Hsa)
- fosl2l (FOS like 2, AP-1 transcription factor subunit like): implicated via orthology, IEA based on FOSL2 (Hsa)
- gtpbp1l (GTP binding protein 1, like): implicated via orthology, IEA based on GTPBP1 (Hsa)
- krt96 (keratin 96): implicated via orthology, IEA based on KRT16 (Hsa), KRT17 (Hsa)
- krt97 (keratin 97): implicated via orthology, IEA based on KRT16 (Hsa), KRT17 (Hsa)
- krt91 (keratin 91): implicated via orthology, IEA based on KRT16 (Hsa), KRT17 (Hsa)
- cyt1 (type I cytokeratin, enveloping layer): implicated via orthology, IEA based on KRT16 (Hsa), KRT17 (Hsa)
- cyt1l (type I cytokeratin, enveloping layer, like): implicated via orthology, IEA based on KRT16 (Hsa), KRT17 (Hsa)
- rhoaa (ras homolog gene family, member Aa): implicated via orthology, IEA based on RHOA (Hsa)
- rhoac (ras homolog gene family, member Ac): implicated via orthology, IEA based on RHOA (Hsa)

Further genes annotated to more specific terms (126):
- arhgap29a (Rho GTPase activating protein 29a)
- arhgap29b (Rho GTPase activating protein 29b)
- arhgap31 (Rho GTPase activating protein 31)
- atm (ATM serine/threonine kinase)
- atr (ATR checkpoint kinase)
- baxa (BCL2 associated X, apoptosis regulator a)
- baxb (BCL2 associated X, apoptosis regulator b)
- bglap (bone gamma-carboxyglutamate protein)
- bglapl (bone gamma-carboxyglutamate (gla) protein, like)
- bik (BCL2 interacting killer)
- bmp4 (bone morphogenetic protein 4)
- bms1 (BMS1 ribosome biogenesis factor)
- braf (B-Raf proto-oncogene, serine/threonine kinase)
- ccnd1 (cyclin D1)
- cdh1 (cadherin 1, type 1, E-cadherin (epithelial))
- cdh28 (cadherin 28)
- cdh31 (cadherin 31)
- col11a1a (collagen, type XI, alpha 1a)
- col11a1b (collagen, type XI, alpha 1b)
- coq6 (coenzyme Q6 monooxygenase)
- cox7b (cytochrome c oxidase subunit 7B)
- ctsc (cathepsin C)
- dll4 (delta like canonical Notch ligand 4)
- dock6 (dedicator of cytokinesis 6)
- eda (ectodysplasin A)
- edar (ectodysplasin A receptor)
- edaradd (EDAR associated via death domain)
- eif4ebp1 (eukaryotic translation initiation factor 4E binding protein 1)
- eogt (EGF domain specific O-linked N-acetylglucosamine transferase)
- epas1a (endothelial PAS domain protein 1a)
- epas1b (endothelial PAS domain protein 1b)
- ercc2 (ERCC excision repair 2, TFIIH core complex helicase subunit)
- fig4a (FIG4 phosphoinositide 5-phosphatase a)
- flna (filamin A, alpha (actin binding protein 280))
- fn1a (fibronectin 1a)
- fn1b (fibronectin 1b)
- gja1a (gap junction protein alpha 1a)
- gja1b (gap junction protein alpha 1b)
- gnaq (G protein subunit alpha q)
- hdac4 (histone deacetylase 4)
- hif1aa (hypoxia inducible factor 1 subunit alpha a)
- hif1ab (hypoxia inducible factor 1 subunit alpha b)
- hoxc13a (homeobox C13a)
- hoxc13b (homeobox C13b)
- hrasa (HRas proto-oncogene, GTPase a)
- hrasb (HRas proto-oncogene, GTPase b)
- hsc70 (heat shock cognate 70)
- hspa1b (heat shock protein family A (Hsp70) member 1B)
- hspa8 (heat shock protein 8)
- ifng1 (interferon gamma 1)
- ifng1r (interferon gamma related)
- ift122 (intraflagellar transport 122 homolog (Chlamydomonas))
- ift140 (intraflagellar transport 140 homolog (Chlamydomonas))
- ikbkg (inhibitor of nuclear factor kappa B kinase regulatory subunit gamma)
- il6 (interleukin 6 (interferon, beta 2))
- itga6a (integrin subunit alpha 6a)
- itga6b (integrin subunit alpha 6b)
- itga6l (integrin, alpha 6, like)
- itgb4 (integrin subunit beta 4)
- kat6b (lysine acetyltransferase 6B)
- kctd1 (potassium channel tetramerization domain containing 1)
- kdf1a (keratinocyte differentiation factor 1a)
- kdf1b (keratinocyte differentiation factor 1b)
- kras (KRas proto-oncogene, GTPase)
- kremen1 (kringle containing transmembrane protein 1)
- krt15 (keratin 15)
- krt5 (keratin 5)
- krt8 (keratin 8)
- lef1 (lymphoid enhancer binding factor 1)
- lztr1 (leucine zipper like post translational regulator 1)
- map2k1 (mitogen-activated protein kinase kinase 1)
- map2k2a (mitogen-activated protein kinase kinase 2a)
- map2k2b (mitogen-activated protein kinase kinase 2b)
- med12 (mediator complex subunit 12)
- mims1a (mitochondrial inner membrane structural 1a)
- mims1b (mitochondrial inner membrane structural 1b)
- mmp2 (matrix metallopeptidase 2)
- mmp30 (matrix metallopeptidase 30)
- mmp9 (matrix metallopeptidase 9)
- mre11a (MRE11 homolog A, double strand break repair nuclease)
- mtor (mechanistic target of rapamycin kinase)
- nf1a (neurofibromin 1a)
- nf1b (neurofibromin 1b)
- nf2a (NF2, moesin-ezrin-radixin like (MERLIN) tumor suppressor a)
- nf2b (NF2, moesin-ezrin-radixin like (MERLIN) tumor suppressor b)
- nfkbiaa (nuclear factor of kappa light polypeptide gene enhancer in B-cells inhibitor, alpha a)
- nfkbiab (nuclear factor of kappa light polypeptide gene enhancer in B-cells inhibitor, alpha b)
- nme2a (NME/NM23 nucleoside diphosphate kinase 2a)
- nme2b.1 (NME/NM23 nucleoside diphosphate kinase 2b, tandem duplicate 1)
- nme2b.2 (NME/NM23 nucleoside diphosphate kinase 2b, tandem duplicate 2)
- notch1a (notch receptor 1a)
- notch1b (notch receptor 1b)
- nras (NRAS proto-oncogene, GTPase)
- pcna (proliferating cell nuclear antigen)
- pigl (phosphatidylinositol glycan anchor biosynthesis, class L)
- pik3r5 (phosphoinositide-3-kinase, regulatory subunit 5)
- pnkp (polynucleotide kinase 3'-phosphatase)
- porcn (porcupine O-acyltransferase)
- porcnl (porcupine O-acyltransferase like)
- rbpja (recombination signal binding protein for immunoglobulin kappa J region a)
- rbpjb (recombination signal binding protein for immunoglobulin kappa J region b)
- rheb (Ras homolog, mTORC1 binding)
- rhebl1 (Ras homolog, mTORC1 binding like 1)
- rmrp
- setbp1 (SET binding protein 1)
- smarcad1a (SNF2 related chromatin remodeling ATPase with DExD box 1a)
- smarcad1b (SNF2 related chromatin remodeling ATPase with DExD box 1b)
- smarcb1a (SWI/SNF related BAF chromatin remodeling complex subunit B1a)
- smarcb1b (SWI/SNF related BAF chromatin remodeling complex subunit B1b)
- snap29 (synaptosome associated protein 29)
- tp53 (tumor protein p53)
- tp73 (tumor protein p73)
- traf6 (TNF receptor-associated factor 6)
- tsc1a (TSC complex subunit 1a)
- tsc1b (TSC complex subunit 1b)
- tsc2 (TSC complex subunit 2)
- tspeara (thrombospondin-type laminin G domain and EAR repeats a)
- tspearb (thrombospondin-type laminin G domain and EAR repeats b)
- ubr1 (ubiquitin protein ligase E3 component n-recognin 1)
- vegfaa (vascular endothelial growth factor Aa)
- vegfab (vascular endothelial growth factor Ab)
- vhl (von Hippel-Lindau tumor suppressor)
- vhll (von Hippel-Lindau tumor suppressor like)
- wdr19 (WD repeat domain 19)
- wdr35 (WD repeat domain 35)
- zgc:158846 (zgc:158846)

Disease: ectodermal dysplasia
A syndrome characterized by abnormal development in 2 or more ectodermal structures (hair, nails, teeth, and sweat glands) without other systemic findings.
Identifier: DOID:2121
Synonyms: ACC; anhidrotic ectodermal dysplasia; anhidrotic ectodermal dysplasias; anhydrotic ectodermal dysplasia; anhydrotic ectodermal dysplasias; aplasia cutis congenita
Parent terms: is a syndrome; is a Skin Abnormalities; is a Genetic Skin Diseases; is a Multiple Abnormalities
Child terms with annotated genes: pachyonychia congenita (10); cranioectodermal dysplasia (4); ADULT syndrome (1); Adams-Oliver syndrome (8); cardiofaciocutaneous syndrome (5); Ohdo syndrome (2); Rapp-Hodgkin syndrome (1); Yunis-Varon syndrome (1); junctional epidermolysis bullosa with pyloric atresia (4); cleft lip-palate-ectodermal dysplasia syndrome (2); EEC syndrome (3); Schinzel-Giedion syndrome (1); spondyloepimetaphyseal dysplasia with tracheal stenosis and ectodermal dysplasia (2); orofacial cleft 7 (2); nonsyndromic aplasia cutis congenita (1); BASAN syndrome (2); ankyloblepharon-ectodermal defects-cleft lip/palate syndrome (1); palmoplantar keratoderma and congenital alopecia 1 (2); dermatopathia pigmentosa reticularis (7); Marshall syndrome (2); Naegeli-Franceschetti-Jadassohn syndrome (7); scalp-ear-nipple syndrome (1); Schopf-Schulz-Passarge syndrome (1); ectodermal dysplasia, ectrodactyly, and macular dystrophy syndrome (3); ectodermal dysplasia 13 (1); pure hair and nail ectodermal dysplasia (5); ectodermal dysplasia 14 (2); oculoectodermal syndrome (1); photosensitive trichothiodystrophy 1 (1); linear skin defects with multiple congenital anomalies 2 (1); Ellis-Van Creveld syndrome (2); Clouston syndrome (1); Johanson-Blizzard syndrome (1); cartilage-hair hypoplasia (1); hypohidrotic ectodermal dysplasia (10); focal dermal hypoplasia (2); Papillon-Lefevre disease (1); Neurocutaneous Syndromes (62)
